Organism: Homo sapiens
Source: Rat Genome Database disease ontology annotations
Evidence codes: IAGP association of genotype and phenotype

Genes annotated directly (1):
- EPHA10 (EPH receptor A10): IAGP from OMIM

Disease: autosomal dominant nonsyndromic deafness 88
An autosomal dominant nonsyndromic deafness characterized by postlingual progressive severe sensorineural hearing loss with tinnitus that has material basis in heterozygous mutation in the EPHA10 gene on chromosome 1p34.
Identifier: DOID:0070611
Synonyms: deafness, autosomal dominant 88; DFNA88; hearing loss, autosomal dominant 88
Parent terms: is a autosomal dominant nonsyndromic deafness
